# atad2

Organism: Homo sapiens
Source: Harmonizome dataset GeneRIF Biological Term Annotations
Set type: biological term
Association: gene-biological term associations from literature-supported statements describing functions of genes
Measurement: association by literature curation

ATPase family, AAA domain containing 2. A large family of ATPases has been described, whose key feature is that they share a conserved region of about 220 amino acids that contains an ATP-binding site. The proteins that belong to this family either contain one or two AAA (ATPases Associated with diverse cellular Activities) domains. AAA family proteins often perform chaperone-like functions that assist in the assembly, operation, or disassembly of protein complexes. The protein encoded by this gene contains two AAA domains, as well as a bromodomain. [provided by RefSeq, Jul 2008] (NCBI Entrez Gene Database, 29028)

Genes (3):
- ADAT2 (adenosine deaminase tRNA specific 2)
- ATAD2 (ATPase family AAA domain containing 2)
- MIR372 (microRNA 372)
